Organism: Mus musculus
Source: Mouse Genome Informatics, Mammalian Phenotype annotations of single-gene genotypes

Genes whose perturbation gives this phenotype (21):
- Bicra (BRD4 interacting chromatin remodeling complex associated protein): Bicra<em1Hzhg>/Bicra<+> PMID:36745292; Bicra<em2Hzhg>/Bicra<+> PMID:36745292
- Ctcf (CCCTC-binding factor): Ctcf<em1Hyao>/Ctcf<+> PMID:38951485
- Egr1 (early growth response 1): Egr1<tm1Pch>/Egr1<tm1Pch> PMID:9440815
- Gabrb1 (gamma-aminobutyric acid type A receptor subunit beta 1): Gabrb1<m1Qnma>/Gabrb1<+> PMID:24281383; Gabrb1<m2Qnma>/Gabrb1<+> PMID:24281383
- Ghrh: Ghrh<tm1Salv>/Ghrh<tm1Salv> PMID:15155578
- Ghrhr: Ghrhr<lit>/Ghrhr<lit> PMID:1270792
- Insm1 (insulinoma-associated 1): Insm1<tm1Cbm>/Insm1<tm2.1Cbm> PMID:24227653; Insm1<tm1Cbm>/Insm1<tm1Cbm> PMID:24227653
- Jund (jun D proto-oncogene, AP-1 transcription factor subunit): Jund<tm1Mya>/Jund<tm1Mya> PMID:10654608
- Lhx3 (LIM homeobox protein 3): Lhx3<tm1Lmgd>/Lhx3<tm1Lmgd> PMID:8638120
- Lhx4 (LIM homeobox protein 4): Lhx4<tm1Ssp>/Lhx4<tm1Ssp> PMID:12183375
- Mbd5 (methyl-CpG binding domain protein 5): Mbd5<tm1.2Gxu>/Mbd5<tm1.2Gxu> PMID:23077600
- Mir205hg (Mir205 host gene): Mir205hg<tm1.1Oers>/Mir205hg<tm1.1Oers> PMID:30982661
- Phf6 (PHD finger protein 6): Phf6<tm1.2Avo>/Y PMID:32994169
- Pou1f1 (POU domain, class 1, transcription factor 1): Pou1f1<dw>/Pou1f1<dw> PMID:7285859
- Rasgrf1 (RAS protein-specific guanine nucleotide-releasing factor 1): Rasgrf1<tm1Toc>/Rasgrf1<+> PMID:9603515
- Sox2 (SRY (sex determining region Y)-box 2): Sox2<tm1Rlb>/Sox2<+> PMID:16932809
- Sox3 (SRY (sex determining region Y)-box 3): Sox3<tm1Rlb>/Y PMID:14981518
- Sst (somatostatin): Sst<tm1Low>/Sst<tm1Low> PMID:11413165
- St3gal4 (ST3 beta-galactoside alpha-2,3-sialyltransferase 4): St3gal4<tm1.1Bsi>/St3gal4<tm1.1Bsi> PMID:25066807
- Stat3 (signal transducer and activator of transcription 3): Stat3<tm1Dnl>/Stat3<tm1Dlv> PMID:14673173
- Zfhx3 (zinc finger homeobox 3): Zfhx3<Gt(RRJ548)Byg>/Zfhx3<Gt(RRJ548)Byg> PMID:18272476

Further genes annotated to more specific terms (14):
Brs3 Drd2 Fgf21 Hmx2 Hmx3 Igf1 Lats1 Mboat4 Pax6 Pcsk1 Prop1 Rims2 Serp1 Socs2

Phenotype: decreased growth hormone level
less than the expected concentration of the hormone that promotes body growth, fat mobilization, and inhibition of glucose utilization
Identifier: MP:0005136
Synonyms: decreased level of GH; decreased level of growth hormone; decreased level of pituitary growth hormone; decreased level of somatotropic hormone; decreased level of somatotropin; reduced growth hormone level
Parent terms: is a abnormal growth hormone level; is a decreased pituitary hormone level
Child terms with annotated genes: decreased circulating growth hormone level (17)
